Organism: Danio rerio
Source: ZFIN single-gene phenotypes, by affected structure or process
Aspect: biological process

Genes whose perturbation gives this phenotype (2):
- loxl3b (lysyl oxidase like 3b): (decreased process quality) WT + MO1-loxl3b ZDB-PUB-110124-1
- sdc2 (syndecan 2): (disrupted) AB + MO4-sdc2 ZDB-PUB-090828-15; (disrupted) AB + MO5-sdc2 ZDB-PUB-090828-15

Further genes annotated to more specific terms (57):
bmp2b, cmlc1, tnni2a.4, obscnb, orai1b, ptenb, myo18b, smyd1a, mylk3, cox7a1, selenon, mef2ca, six1b, ninj1, lama2, cfl1, unc45b, ift54, ambra1b, rbm24a, ttn.1, actc1a, ppp1r12a, myh9a, spast,
ambra1a, inpp5ka, lmod3, tmod4, dpf3, actn2b, cxcr4a, smyd1b, mef2aa, tnnc1a, gjd6, hsp90aa1.1, lamc1, katna1, flii, pitx2, hspg2, vangl2, ruz, cbfb, mcu, hspb7, myh10, smyd2a, tnnt2c,
naca, ttn.2, flncb, chrnd, smyhc1, dmd, bcl2l16

Phenotype: supramolecular fiber organization
A process that is carried out at the cellular level which results in the assembly, arrangement of constituent parts, or disassembly of a supramolecular fiber, a polymer consisting of an indefinite number of protein or protein complex subunits that have polymerised to form a fiber-shaped structure.
Identifier: GO:0097435
Parent terms: is a cellular component organization
Child terms with annotated genes: actin filament organization (14); myofibril assembly (41); myosin filament organization (6); cytoplasmic microtubule organization (2); microtubule polymerization (1); fibronectin fibril organization (1)
